hyaluronan biosynthetic process
Danio rerio, Gene Ontology annotations

The chemical reactions and pathways resulting in the formation of hyaluronan, the naturally occurring anionic form of hyaluronic acid. Hyaluronan is a type of non-sulfated glycosaminoglycan composed of the repeating disaccharide unit beta(1,4)-D-glucuronic acid-beta(1,3)-N-acetyl-D-glucosamine.

Identifier: GO:0030213
Synonyms: hyaluronan anabolism; hyaluronan biosynthesis; hyaluronan formation; hyaluronan synthesis
Parent terms: is a glycosaminoglycan biosynthetic process; is a hyaluronan metabolic process
Aspect: biological process
Evidence codes: IBA biological aspect of ancestor; ISS sequence or structural similarity

Genes annotated directly (2):
- has1 (hyaluronan synthase 1): acts upstream of or within, ISS PMID:14729574
- has3 (hyaluronan synthase 3): acts upstream of or within, ISS PMID:14729574 | involved in, IBA
